Organism: Homo sapiens
Source: miEAA, GO Annotations indirect mature

microRNAs (2):
hsa-miR-192-3p, hsa-miR-92a-3p

microRNA set: positive regulation of phosphatidic acid biosynthetic process (GO:1905695)
